Organism: Homo sapiens
Source: DisGeNET, all sources
Class: Laboratory Procedure

Score 0.1 to 0.3 (7):
HLA-B, MSH5, MDC1, NCR3, LINC00243, MSH5-SAPCD1, TSBP1-AS1

Disease: 17 Hydroxyprogesterone measurement
UMLS: C0202075
